negative regulation of RIG-I signaling pathway (GO:0039536)
Homo sapiens, miEAA, GO Annotations indirect mature

microRNAs (230):
hsa-miR-1286, hsa-miR-6499-3p, hsa-miR-211-5p, hsa-miR-939-5p, hsa-miR-1184, hsa-miR-194-3p, hsa-miR-544a, hsa-miR-6832-3p, hsa-miR-204-5p, hsa-miR-5197-3p, hsa-miR-320a-3p, hsa-miR-4436b-3p, hsa-miR-6825-5p, hsa-miR-4745-5p, hsa-miR-3128, hsa-miR-143-3p, hsa-miR-4309, hsa-miR-3174, hsa-miR-7843-5p, hsa-miR-301a-3p, hsa-miR-4779, hsa-miR-4252, hsa-miR-4659a-3p, hsa-miR-191-5p, hsa-miR-6808-5p,
hsa-miR-196a-3p, hsa-miR-5189-5p, hsa-miR-6514-5p, hsa-miR-1343-5p, hsa-miR-4456, hsa-miR-6511a-5p, hsa-miR-6807-5p, hsa-miR-2110, hsa-miR-5006-3p, hsa-miR-708-5p, hsa-miR-4257, hsa-miR-3973, hsa-miR-8085, hsa-miR-6788-5p, hsa-miR-6805-5p, hsa-let-7c-3p, hsa-miR-766-3p, hsa-miR-124-3p, hsa-miR-6810-5p, hsa-miR-454-3p, hsa-miR-4632-5p, hsa-miR-375-3p, hsa-miR-3160-5p, hsa-miR-5584-3p, hsa-miR-6501-3p,
hsa-miR-4722-5p, hsa-miR-378a-5p, hsa-miR-4537, hsa-miR-4648, hsa-miR-146a-3p, hsa-miR-520g-3p, hsa-miR-4728-5p, hsa-miR-3198, hsa-miR-7160-5p, hsa-miR-4714-5p, hsa-miR-151a-3p, hsa-miR-143-5p, hsa-miR-3666, hsa-miR-339-5p, hsa-miR-4695-5p, hsa-miR-208a-5p, hsa-miR-26b-5p, hsa-miR-6500-3p, hsa-miR-6088, hsa-miR-5088-5p, hsa-miR-30b-5p, hsa-miR-376b-5p, hsa-miR-891b, hsa-miR-3145-5p, hsa-miR-6875-3p,
hsa-miR-450a-2-3p, hsa-miR-4691-3p, hsa-miR-4294, hsa-miR-4649-3p, hsa-miR-218-5p, hsa-miR-6846-5p, hsa-miR-6507-5p, hsa-miR-374a-5p, hsa-miR-6883-5p, hsa-miR-32-3p, hsa-miR-4267, hsa-miR-3928-3p, hsa-miR-765, hsa-miR-2467-3p, hsa-miR-623, hsa-miR-4295, hsa-miR-6720-5p, hsa-miR-1251-5p, hsa-miR-3616-3p, hsa-miR-8055, hsa-miR-7154-3p, hsa-miR-4755-5p, hsa-miR-2909, hsa-miR-92b-5p, hsa-miR-4771,
hsa-miR-520h, hsa-miR-766-5p, hsa-miR-6849-3p, hsa-miR-30a-3p, hsa-miR-3125, hsa-miR-6878-5p, hsa-miR-5579-3p, hsa-miR-3191-3p, hsa-miR-3157-5p, hsa-miR-301b-3p, hsa-miR-7847-3p, hsa-miR-6895-5p, hsa-miR-6741-3p, hsa-miR-6778-5p, hsa-miR-3150a-3p, hsa-miR-661, hsa-miR-3175, hsa-miR-4785, hsa-miR-4692, hsa-miR-106b-5p, hsa-miR-1305, hsa-miR-4659b-3p, hsa-miR-939-3p, hsa-miR-4481, hsa-miR-6862-3p,
hsa-miR-30c-2-3p, hsa-miR-6512-3p, hsa-miR-7114-3p, hsa-miR-423-5p, hsa-miR-5692c, hsa-miR-6884-5p, hsa-miR-149-3p, hsa-miR-3612, hsa-miR-6859-5p, hsa-miR-1285-3p, hsa-miR-1233-5p, hsa-miR-3937, hsa-miR-320c, hsa-miR-4797-5p, hsa-miR-658, hsa-miR-5004-5p, hsa-miR-4514, hsa-miR-3614-5p, hsa-miR-374b-5p, hsa-miR-1205, hsa-miR-369-3p, hsa-miR-6874-3p, hsa-miR-1273h-3p, hsa-miR-4640-5p, hsa-miR-455-3p,
hsa-miR-484, hsa-miR-4766-5p, hsa-miR-6086, hsa-miR-508-5p, hsa-miR-3165, hsa-miR-3916, hsa-miR-148b-5p, hsa-miR-6860, hsa-miR-6776-5p, hsa-miR-8082, hsa-miR-6763-5p, hsa-miR-6817-3p, hsa-miR-759, hsa-miR-30c-1-3p, hsa-miR-7973, hsa-miR-6851-5p, hsa-miR-3158-5p, hsa-miR-4534, hsa-miR-607, hsa-miR-129-5p, hsa-miR-193b-3p, hsa-miR-2681-5p, hsa-miR-4746-3p, hsa-miR-1827, hsa-miR-6731-5p,
hsa-miR-34b-3p, hsa-miR-6894-5p, hsa-miR-6879-5p, hsa-miR-485-5p, hsa-miR-503-5p, hsa-miR-873-5p, hsa-miR-17-3p, hsa-miR-6873-3p, hsa-miR-25-5p, hsa-miR-6721-5p, hsa-miR-4802-5p, hsa-miR-3689d, hsa-miR-3187-5p, hsa-miR-376c-5p, hsa-miR-612, hsa-miR-138-5p, hsa-miR-4755-3p, hsa-miR-1910-3p, hsa-miR-1227-3p, hsa-miR-193a-3p, hsa-miR-4478, hsa-miR-3929, hsa-miR-377-5p, hsa-miR-3158-3p, hsa-miR-6746-5p,
hsa-miR-130a-3p, hsa-miR-130b-3p, hsa-miR-7110-3p, hsa-miR-940, hsa-miR-30c-5p, hsa-miR-148a-5p, hsa-miR-3166, hsa-miR-6880-5p, hsa-miR-8071, hsa-miR-6785-5p, hsa-miR-1180-5p, hsa-miR-6848-5p, hsa-miR-4726-5p, hsa-miR-5692b, hsa-miR-92a-3p, hsa-miR-650, hsa-miR-4708-5p, hsa-miR-517-5p, hsa-miR-208b-5p, hsa-miR-1296-5p, hsa-miR-4446-3p, hsa-miR-6857-5p, hsa-miR-4770, hsa-miR-1228-3p, hsa-miR-6735-5p,
hsa-miR-6516-5p, hsa-miR-6893-5p, hsa-miR-93-3p, hsa-miR-1289, hsa-miR-545-3p
